Organism: Homo sapiens
Source: DSigDB
Evidence: text mining of abstracts

Genes named with it (6):
- ADRA1A (adrenoceptor alpha 1A): PMID 22494991, 19641981, 21990073, 24333147, 23531115
- HTR4 (5-hydroxytryptamine receptor 4): PMID 19961912, 21598679, 22813445, 21056051, 22595368, 24135334
- CYP2C8 (cytochrome P450 family 2 subfamily C member 8): PMID 22943633, 24710899, 22348413, 22348413, 20716633, 20716633
- DDR2 (discoidin domain receptor tyrosine kinase 2): PMID 23671484, 20977870, 19641981, 22490256, 21471958, 22800992
- DRD3 (dopamine receptor D3): PMID 22781742, 24359505, 24968784, 24679922, 24333147
- HLP (hyperkeratosis lenticularis perstans): PMID 22615667, 23189719, 20203109, 22348413, 20716633

Compound: Buspirone hydrochloride
